TBX19 (Homo sapiens): relations recorded in MSigDB transcription factor motif sets

TBX19 has its expression controlled by GATA1; LHX3; LMO2; TCF3; VSX1; ZEB1.